# WP_16P11_2_PROXIMAL_DELETION_SYNDROME

Organism: Homo sapiens
Source: MSigDB 2026.2.Hs, WikiPathways

16p11 2 proximal deletion syndrome

Members (76):
ALDOA ASPHD1 BPTF C16orf54 CASP8 CCDC6 CCT2 CCT3 CCT4 CCT5 CCT6A CCT6B CCT7 CCT8 CDIPT CORO1A DOC2A ESR1 EZR FIMP1 GDPD3 HDAC3 HIRA HIRIP3 IGBP1
IGFBP3 INO80E KCTD13 KIF22 KMT2C KMT2D MAP2K3 MAP2K6 MAPK3 MAZ MIR3680-1 MIR3680-2 MSN MVP NFKB1 NR3C1 PAGR1 PARP4 PAXIP1 PCNA PPARG PPP2CA PPP2CB PPP2R1A PPP2R5D
PPP4C PPP4R1 PPP4R2 PPP4R3A PPP4R3B PPP4R3C PPP4R4 PRRT2 PTEN QPRT REL SEZ6L2 SIAH1 SPN TAOK2 TBX6 TCP1 TLCD3B TMEM219 TP53 TRAF2 TRAF6 UNC13A UNC13B YPEL3
ZG16

Exact source: WP4949
